# cytosol (part 2 of 5)

Organism: Arabidopsis thaliana
Source: Gene Ontology annotations
Aspect: cellular component
Evidence codes: HDA high-throughput direct assay; IBA biological aspect of ancestor; IDA direct assay; IEA electronic annotation; IMP mutant phenotype; IPI physical interaction; ISM sequence model; ISS sequence or structural similarity; NAS non-traceable author statement; RCA reviewed computational analysis; TAS traceable author statement

The part of the cytoplasm that does not contain organelles but which does contain other particulate matter, such as protein complexes.

Genes annotated directly, continued:
- AT3G27050: located in, HDA PMID:28887381
- AT3G27240: located in, HDA PMID:28887381
- AT3G27360: located in, HDA PMID:28887381
- AT3G27400: located in, HDA PMID:28887381
- AT3G27570: located in, HDA PMID:28887381
- AT3G28220: located in, HDA PMID:28887381
- AT3G28270: located in, HDA PMID:28887381
- AT3G28450: located in, HDA PMID:28887381
- AT3G28480: located in, HDA PMID:28887381
- AT3G28710: located in, HDA PMID:28887381
- AT3G28715 (ATPase, V0/A0 complex, subunit C/D): located in, HDA PMID:28887381
- AT3G28720: located in, HDA PMID:28887381
- AT3G28900: located in, HDA PMID:28887381
- AT3G28940: located in, HDA PMID:25293756; HDA PMID:28887381
- AT3G29110: located in, HDA PMID:28887381
- AT3G29340: located in, HDA PMID:25293756
- AT3G42050: located in, HDA PMID:28887381
- AT3G43520 (Transmembrane proteins 14C): located in, HDA PMID:28887381
- AT3G43750: located in, IDA PMID:31699847
- AT3G43980: located in, HDA PMID:28887381
- AT3G44010 (Ribosomal protein S14p/S29e family protein): located in, HDA PMID:28887381
- AT3G44100: located in, HDA PMID:28887381
- AT3G44330: located in, HDA PMID:28887381
- AT3G44590 (60S acidic ribosomal protein family): located in, HDA PMID:28887381
- AT3G44620 (protein-tyrosine phosphatase): located in, HDA PMID:25293756; HDA PMID:28887381
- AT3G45030: located in, HDA PMID:28887381
- AT3G45180: is active in, IBA | located in, IDA PMID:31730612
- AT3G45310 (Cysteine proteinases superfamily protein): located in, HDA PMID:28887381
- AT3G45770 (Polyketide synthase, enoylreductase family protein): located in, HDA PMID:28887381
- AT3G45930 (Histone superfamily protein): located in, HDA PMID:28887381
- AT3G45940: located in, HDA PMID:28887381
- AT3G45990: located in, HDA PMID:25293756
- AT3G46320: located in, HDA PMID:28887381
- AT3G46430: located in, HDA PMID:28887381
- AT3G47000: located in, HDA PMID:25293756
- AT3G47070: located in, HDA PMID:25293756; HDA PMID:28887381
- AT3G47370: located in, HDA PMID:28887381
- AT3G47490: located in, HDA PMID:28887381
- AT3G47560 (alpha/beta-Hydrolases superfamily protein): is active in, IBA | located in, IDA PMID:29877633
- AT3G47590: is active in, IBA | located in, HDA PMID:25293756
- AT3G47650: located in, HDA PMID:28887381
- AT3G48140: located in, HDA PMID:28887381
- AT3G48200: located in, HDA PMID:28887381
- AT3G48390: located in, IDA PMID:29084871; IEA
- AT3G48410: located in, HDA PMID:28887381
- AT3G48420: located in, HDA PMID:28887381
- AT3G48710: located in, HDA PMID:28887381
- AT3G48940: located in, HDA PMID:28887381
- AT3G49080: located in, HDA PMID:28887381
- AT3G49100 (Signal recognition particle, SRP9/SRP14 subunit): located in, HDA PMID:28887381; IEA
- AT3G49320: located in, HDA PMID:28887381
- AT3G49560: located in, HDA PMID:28887381
- AT3G49630: located in, IDA PMID:38619227; IEA
- AT3G49720: located in, HDA PMID:28887381
- AT3G49830: located in, HDA PMID:28887381
- AT3G49910: located in, HDA PMID:28887381
- AT3G50210: located in, IDA PMID:38619227; IEA
- AT3G50590: located in, HDA PMID:28887381
- AT3G50790 (esterase/lipase/thioesterase family protein): located in, HDA PMID:28887381
- AT3G51140: located in, HDA PMID:28887381
- AT3G51190 (Ribosomal protein L2 family): located in, HDA PMID:28887381
- AT3G51730: located in, HDA PMID:28887381
- AT3G51890: located in, HDA PMID:28887381
- AT3G52230: located in, HDA PMID:28887381
- AT3G52580: located in, HDA PMID:28887381
- AT3G52730: located in, HDA PMID:28887381
- AT3G52920: located in, HDA PMID:28887381
- AT3G52960: located in, HDA PMID:28887381
- AT3G52990: located in, HDA PMID:28887381
- AT3G53040: located in, HDA PMID:25005920
- AT3G53140: located in, IDA PMID:28533213; IEA
- AT3G53430: located in, HDA PMID:28887381
- AT3G53560: located in, HDA PMID:25293756; HDA PMID:28887381
- AT3G53630: located in, IDA PMID:33108535
- AT3G53730: located in, HDA PMID:28887381
- AT3G53740: located in, HDA PMID:28887381
- AT3G53810: located in, HDA PMID:28887381
- AT3G53870: located in, HDA PMID:28887381
- AT3G53890: located in, HDA PMID:28887381; IDA PMID:29142022; IEA
- AT3G53970: located in, HDA PMID:28887381
- AT3G53990: located in, HDA PMID:25293756; HDA PMID:28887381
- AT3G54200: located in, HDA PMID:28887381
- AT3G54210: located in, HDA PMID:28887381
- AT3G54360: located in, IDA PMID:24285797; IDA PMID:25700484; HDA PMID:28887381
- AT3G54400: located in, HDA PMID:25293756; HDA PMID:28887381
- AT3G54440: located in, HDA PMID:25293756; HDA PMID:28887381
- AT3G55180: located in, IDA PMID:26932457
- AT3G55410: located in, HDA PMID:28887381
- AT3G55520: located in, HDA PMID:28887381
- AT3G55750: located in, HDA PMID:28887381
- AT3G55760: located in, HDA PMID:25293756
- AT3G56340: located in, HDA PMID:28887381
- AT3G56390: located in, IDA PMID:29335898
- AT3G56460: located in, HDA PMID:28887381
- AT3G57020 (Calcium-dependent phosphotriesterase superfamily protein): located in, HDA PMID:28887381
- AT3G57030: located in, HDA PMID:28887381
- AT3G57280 (Transmembrane proteins 14C): located in, HDA PMID:28887381
- AT3G57490: located in, HDA PMID:28887381
- AT3G57740: located in, HDA PMID:25293756
- AT3G57750: located in, IDA PMID:28499073; IEA
- AT3G57880: located in, IDA PMID:29259105
- AT3G57890: located in, HDA PMID:28887381
- AT3G58140: located in, HDA PMID:28887381
- AT3G58510: located in, HDA PMID:28887381
- AT3G58610: located in, HDA PMID:28887381
- AT3G58700: located in, HDA PMID:28887381
- AT3G58730: located in, HDA PMID:28887381
- AT3G59110: located in, HDA PMID:28887381
- AT3G59350 (Protein kinase superfamily protein): located in, HDA PMID:28887381
- AT3G59370: located in, IDA PMID:17145720; IEA
- AT3G59480: is active in, IBA | located in, IDA PMID:28441933
- AT3G59500: located in, HDA PMID:28887381
- AT3G59540: located in, HDA PMID:28887381
- AT3G59630: located in, IDA PMID:40200557
- AT3G59780: located in, HDA PMID:28887381
- AT3G59840: located in, HDA PMID:28887381
- AT3G59940: is active in, IBA | located in, IDA PMID:24363316; IEA
- AT3G59980: located in, HDA PMID:28887381
- AT3G60110: located in, HDA PMID:25293756
- AT3G60150: located in, HDA PMID:28887381
- AT3G60180: located in, IDA PMID:38865437
- AT3G60210: located in, HDA PMID:28887381
- AT3G60245: located in, HDA PMID:28887381
- AT3G60750: is active in, IBA | located in, HDA PMID:28887381
- AT3G60770: located in, HDA PMID:28887381
- AT3G60810: located in, HDA PMID:28887381
- AT3G61260: located in, HDA PMID:28887381
- AT3G61540: located in, HDA PMID:25293756; HDA PMID:28887381
- AT3G61820: located in, HDA PMID:28887381
- AT3G61870 (plant/protein): located in, HDA PMID:28887381
- AT3G62000: located in, TAS PMID:9484457
- AT3G62120: located in, HDA PMID:28887381; IEA
- AT3G62260: located in, IDA PMID:32877013
- AT3G62360: located in, HDA PMID:28887381
- AT3G62530: located in, HDA PMID:25293756; HDA PMID:28887381
- AT3G62580 (Late embryogenesis abundant protein (LEA) family protein): located in, HDA PMID:28887381
- AT3G62790: located in, HDA PMID:28887381
- AT3G62810 (complex 1 family protein / LVR family protein): located in, HDA PMID:28887381
- AT3G62840: located in, HDA PMID:28887381
- AT3G62860: located in, IDA PMID:26932457
- AT3G62870: located in, HDA PMID:28887381
- AT3G62940: located in, HDA PMID:28887381
- AT3G63460: located in, HDA PMID:28887381
- AT3G63540: located in, HDA PMID:25293756; HDA PMID:28887381
- AT4G00090: located in, HDA PMID:28887381
- AT4G00700: located in, IDA PMID:29259105
- AT4G00750: located in, HDA PMID:28887381
- AT4G00810: located in, HDA PMID:28887381
- AT4G01130: located in, HDA PMID:28887381
- AT4G01150: located in, HDA PMID:28887381
- AT4G01310: located in, HDA PMID:28887381
- AT4G01330: located in, HDA PMID:28887381
- AT4G01400: located in, HDA PMID:28887381
- AT4G01460: located in, HDA PMID:25293756
- AT4G01700: located in, HDA PMID:28887381
- AT4G01870 (tolB protein-like protein): located in, HDA PMID:25293756; HDA PMID:28887381
- AT4G01897: located in, HDA PMID:25293756; HDA PMID:28887381
- AT4G02120: located in, IDA PMID:30030857
- AT4G02230: located in, HDA PMID:28887381
- AT4G02360: is active in, IBA | located in, IDA PMID:37631202
- AT4G02370: is active in, IBA | located in, IDA PMID:37631202
- AT4G02410: located in, HDA PMID:28887381
- AT4G02450: is active in, IBA | located in, HDA PMID:25293756; IDA PMID:26163704; HDA PMID:28887381
- AT4G02530: located in, HDA PMID:28887381
- AT4G02580: located in, HDA PMID:28887381
- AT4G02620: located in, HDA PMID:28887381
- AT4G02930 (GTP binding Elongation factor Tu family protein): located in, HDA PMID:25293756; HDA PMID:28887381
- AT4G04200: located in, HDA PMID:28887381
- AT4G04320: located in, HDA PMID:28887381
- AT4G04340: located in, HDA PMID:28887381
- AT4G04402: located in, HDA PMID:28887381; IEA
- AT4G04880: located in, IDA PMID:29884623; IEA
- AT4G05150: located in, HDA PMID:28887381
- AT4G05400: located in, HDA PMID:28887381
- AT4G08520: located in, HDA PMID:28887381
- AT4G09620: located in, HDA PMID:25293756
- AT4G09670: located in, HDA PMID:25293756; HDA PMID:28887381
- AT4G09750: located in, HDA PMID:28887381
- AT4G10260: is active in, IBA | located in, IDA PMID:28441933
- AT4G10300: located in, HDA PMID:28887381
- AT4G10320: located in, HDA PMID:25293756; HDA PMID:28887381; IEA; ISS PMID:16297076
- AT4G10440: located in, HDA PMID:28887381
- AT4G10450: located in, HDA PMID:28887381
- AT4G10480: located in, HDA PMID:25293756; HDA PMID:28887381
- AT4G10540: located in, HDA PMID:28887381
- AT4G10550: located in, HDA PMID:28887381
- AT4G10750: located in, HDA PMID:28887381
- AT4G11175: located in, HDA PMID:28887381
- AT4G11380: located in, HDA PMID:28887381
- AT4G11410: located in, HDA PMID:28887381
- AT4G11845: located in, HDA PMID:28887381
- AT4G11860: located in, HDA PMID:28887381
- AT4G12060: located in, HDA PMID:28887381
- AT4G12130: located in, HDA PMID:28887381
- AT4G12340: located in, HDA PMID:28887381
- AT4G12770: located in, HDA PMID:28887381; IDA PMID:29511054; IEA
- AT4G12780: located in, IDA PMID:29511054; IEA
- AT4G12980: located in, HDA PMID:28887381
- AT4G13010 (Oxidoreductase, zinc-binding dehydrogenase family protein): located in, HDA PMID:28887381
- AT4G13150: located in, HDA PMID:28887381
- AT4G13170: located in, HDA PMID:28887381
- AT4G13190: located in, IDA PMID:38689493
- AT4G13200: located in, HDA PMID:28887381
- AT4G13230: located in, HDA PMID:25005920
- AT4G13360 (ATP-dependent caseinolytic (Clp) protease/crotonase family protein): located in, HDA PMID:25293756; HDA PMID:28887381
- AT4G13500: located in, HDA PMID:28887381
- AT4G13780: is active in, IBA | located in, TAS PMID:16297076; HDA PMID:25293756; IEA
- AT4G13840 (HXXXD-type acyl-transferase family protein): located in, IDA PMID:23384041; HDA PMID:28887381; IEA
- AT4G14060 (Polyketide cyclase/dehydrase and lipid transport superfamily protein): is active in, IBA | located in, HDA PMID:28887381
- AT4G14160: located in, HDA PMID:28887381
- AT4G14230 (CBS domain protein with a domain protein (DUF21)): located in, HDA PMID:28887381
- AT4G14300: located in, IDA PMID:26923071
- AT4G14320: located in, HDA PMID:28887381
- AT4G14480: located in, IDA PMID:23811955; IEA
- AT4G14780: located in, HDA PMID:28887381; IDA PMID:39449177; IEA
- AT4G14930: located in, HDA PMID:25293756; HDA PMID:28887381
- AT4G15000: located in, HDA PMID:28887381
- AT4G15165: is active in, IBA | located in, HDA PMID:28887381
- AT4G15545: located in, HDA PMID:28887381
- AT4G15660: located in, IDA PMID:32537558
- AT4G15690: located in, IDA PMID:32537558
- AT4G15790: located in, HDA PMID:28887381
- AT4G15930: located in, HDA PMID:28887381
- AT4G15940: located in, HDA PMID:28887381
- AT4G15955: located in, HDA PMID:28887381
- AT4G16155: located in, HDA PMID:28887381
- AT4G16180: located in, HDA PMID:28887381
- AT4G16450: located in, HDA PMID:28887381
- AT4G16500: located in, HDA PMID:28887381
- AT4G16660 (heat shock protein 70 (Hsp 70) family protein): located in, HDA PMID:28887381
- AT4G16720: located in, HDA PMID:28887381
- AT4G16800 (ATP-dependent caseinolytic (Clp) protease/crotonase family protein): located in, HDA PMID:28887381
- AT4G16830: located in, HDA PMID:25293756; HDA PMID:28887381
- AT4G17140: located in, HDA PMID:28887381
- AT4G17260: located in, HDA PMID:28887381
- AT4G17270 (Mo25 family protein): located in, HDA PMID:28887381
- AT4G17390: located in, HDA PMID:28887381
- AT4G17520: located in, HDA PMID:28887381
- AT4G17560: located in, HDA PMID:28887381
- AT4G17660: located in, HDA PMID:28887381
- AT4G17720: located in, HDA PMID:28887381; IDA PMID:30576513
- AT4G17830: located in, HDA PMID:25293756; HDA PMID:28887381
- AT4G18030: located in, HDA PMID:28887381
- AT4G18060: is active in, IBA | located in, HDA PMID:28887381
- AT4G18070: located in, HDA PMID:28887381
- AT4G18100: located in, HDA PMID:28887381
- AT4G18465: located in, HDA PMID:28887381
- AT4G18570: located in, IDA PMID:35975703; IEA
- AT4G18810: located in, HDA PMID:28887381
- AT4G18930: located in, HDA PMID:25293756
- AT4G18950: located in, IDA PMID:28358053; IEA
- AT4G19006: is active in, IBA | located in, HDA PMID:28887381
- AT4G19860: located in, IDA PMID:22245677
- AT4G19880: located in, HDA PMID:28887381
- AT4G20150: located in, HDA PMID:28887381
- AT4G20320: located in, IDA PMID:30030857
- AT4G20760: located in, HDA PMID:28887381
- AT4G20830: located in, HDA PMID:28887381
- AT4G20840: located in, HDA PMID:28887381
- AT4G20980 (Eukaryotic translation initiation factor 3 subunit 7 (eIF-3)): located in, HDA PMID:28887381
- AT4G21105: located in, HDA PMID:28887381
- AT4G21445: located in, HDA PMID:28887381
- AT4G21450: located in, HDA PMID:28887381
- AT4G21460: located in, HDA PMID:28887381
- AT4G21580: located in, HDA PMID:28887381
- AT4G21630: located in, HDA PMID:28887381
- AT4G21640: located in, HDA PMID:28887381
- AT4G21650: located in, HDA PMID:28887381
- AT4G22240: located in, HDA PMID:28887381
- AT4G22310: located in, HDA PMID:28887381
- AT4G22380: located in, HDA PMID:28887381
- AT4G22485: located in, HDA PMID:25293756; HDA PMID:28887381
- AT4G22505: located in, HDA PMID:25293756
- AT4G23330: located in, HDA PMID:28887381
- AT4G23420: located in, HDA PMID:28887381
- AT4G23460: located in, HDA PMID:28887381
- AT4G23620 (Ribosomal protein L25/Gln-tRNA synthetase, anti-codon-binding domain-containing protein): located in, HDA PMID:28887381
- AT4G23670: is active in, IBA | located in, HDA PMID:25293756; HDA PMID:28887381
- AT4G23680: is active in, IBA | located in, HDA PMID:28887381
- AT4G23760: located in, HDA PMID:28887381
- AT4G23820: located in, HDA PMID:28887381
- AT4G23895: located in, HDA PMID:28887381
- AT4G23900: located in, HDA PMID:28887381
- AT4G24090: located in, HDA PMID:28887381
- AT4G24330: located in, HDA PMID:28887381
- AT4G24340: located in, HDA PMID:28887381
- AT4G24350: located in, HDA PMID:28887381
- AT4G24550: located in, HDA PMID:28887381
- AT4G24750: located in, HDA PMID:28887381
- AT4G24780: located in, HDA PMID:28887381
- AT4G24820: located in, HDA PMID:25293756
- AT4G24920: located in, HDA PMID:28887381
- AT4G24930: located in, HDA PMID:25293756; HDA PMID:28887381
- AT4G25280: located in, HDA PMID:28887381
- AT4G25370 (Double Clp-N motif protein): located in, HDA PMID:28887381
- AT4G25550: located in, HDA PMID:28887381; IDA PMID:30576513
- AT4G25740: located in, HDA PMID:28887381
- AT4G25770: located in, HDA PMID:28887381
- AT4G25890: located in, HDA PMID:28887381
- AT4G25900: located in, HDA PMID:28887381
- AT4G25940 (ENTH/ANTH/VHS superfamily protein): located in, HDA PMID:28887381
- AT4G26220: located in, TAS PMID:9484457
- AT4G26390: located in, HDA PMID:28887381; IEA
- AT4G26410: located in, HDA PMID:28887381
- AT4G26630: located in, HDA PMID:28887381
- AT4G26860: located in, HDA PMID:28887381
- AT4G26870: is active in, IBA | located in, HDA PMID:28887381; IEA
- AT4G26910: located in, HDA PMID:28887381
- AT4G27090: located in, HDA PMID:28887381
- AT4G27120 (DDRGK domain protein): located in, HDA PMID:28887381
- AT4G27130: located in, HDA PMID:28887381
- AT4G27270: located in, HDA PMID:25293756; HDA PMID:28887381
- AT4G27585: located in, HDA PMID:28887381
- AT4G27900: located in, IDA PMID:41593807
- AT4G28080: located in, ISS; IEA
- AT4G28706: located in, HDA PMID:25293756
- AT4G30310: located in, HDA PMID:25293756
- AT4G31180: is active in, IBA | located in, IDA PMID:24776930; IEA
- AT4G31420: is active in, IBA | located in, IDA PMID:29382692
- AT4G32285: located in, IDA PMID:29511054
- AT4G32930: located in, HDA PMID:25293756
- AT4G33150: located in, IDA PMID:11080311; HDA PMID:25293756
- AT4G33640: located in, HDA PMID:25293756
- AT4G33670 (NAD(P)-linked oxidoreductase superfamily protein): located in, HDA PMID:25293756
- AT4G33760: located in, HDA PMID:25293756
- AT4G33865 (Ribosomal protein S14p/S29e family protein): located in, HDA PMID:28887381
- AT4G34215: located in, HDA PMID:25293756
- AT4G34660: is active in, IBA | located in, IDA PMID:29511054
- AT4G35150: located in, TAS PMID:9484457
- AT4G35160: located in, TAS PMID:9484457
- AT4G35360: located in, HDA PMID:25293756
- AT4G37180: located in, IDA PMID:26903506; IEA
- AT4G37550: located in, HDA PMID:25293756
- AT4G37560: located in, HDA PMID:25293756
- AT4G38410: located in, HDA PMID:25005920
- AT4G38780: located in, HDA PMID:25293756
- AT4G38810: located in, HDA PMID:25293756
- AT4G38900: located in, IDA PMID:25093810
- AT4G39130: located in, HDA PMID:25005920
- AT5G01650: located in, HDA PMID:25293756
- AT5G01750: located in, HDA PMID:25293756
- AT5G02240: located in, HDA PMID:25293756
- AT5G03435: located in, IDA PMID:29259105
- AT5G03850: located in, HDA PMID:28887381
- AT5G04420: located in, HDA PMID:25293756
- AT5G05600: located in, IDA PMID:28760569
- AT5G05880: located in, IDA PMID:26116607
- AT5G05890: located in, IDA PMID:26116607
- AT5G06410 (DNAJ heat shock N-terminal domain-containing protein): located in, IDA PMID:19865480; IEA
- AT5G06570: located in, IDA PMID:34764442; IEA
- AT5G08300: located in, HDA PMID:25293756
- AT5G09700: located in, HDA PMID:25293756
- AT5G09830 (BolA-like family protein): is active in, IBA | located in, HDA PMID:25293756; IDA PMID:25928219; IEA
- AT5G10390: located in, HDA PMID:28887381
- AT5G10400: located in, HDA PMID:28887381
- AT5G10460: located in, HDA PMID:25293756
- AT5G10540: located in, HDA PMID:25293756; IEA
- AT5G10560: located in, HDA PMID:25293756
- AT5G10900: is active in, IBA | located in, IDA PMID:30760637
- AT5G11310 (Pentatricopeptide repeat (PPR) superfamily protein): located in, IDA PMID:25005137
- AT5G11340: located in, IDA PMID:32461302
- AT5G11580: located in, HDA PMID:25293756
- AT5G12110: is active in, IBA | located in, HDA PMID:25293756
- AT5G12240: located in, HDA PMID:25293756
- AT5G13030: located in, HDA PMID:25293756
- AT5G13240: colocalizes with, IDA PMID:30293201
- AT5G13370: located in, HDA PMID:25293756
- AT5G13520: is active in, IBA | located in, HDA PMID:25293756
- AT5G13780: located in, IDA PMID:26184543
- AT5G14590: located in, HDA PMID:25293756
- AT5G15120: located in, IDA PMID:24599061; IEA
- AT5G16120: located in, IDA PMID:26932457
- AT5G17070: located in, IDA PMID:28678890
- AT5G17380: located in, HDA PMID:25293756
- AT5G17530: located in, HDA PMID:25293756
- AT5G19150: located in, IDA PMID:24599492
- AT5G19440: located in, HDA PMID:25293756
- AT5G19510 (Translation elongation factor EF1B/ribosomal protein S6 family protein): is active in, IBA | located in, HDA PMID:25293756
- AT5G21060: located in, HDA PMID:25293756
- AT5G22580: located in, HDA PMID:25293756
- AT5G26710: is active in, IBA | located in, HDA PMID:25293756; IEA
- AT5G26760: is active in, IBA | located in, IDA PMID:28223441
- AT5G26830: located in, HDA PMID:25293756; IEA
- AT5G27470 (seryl-tRNA synthetase / serine-tRNA ligase): is active in, IBA | located in, HDA PMID:25293756; IEA; ISS PMID:16297076
- AT5G27700: located in, IDA PMID:29142022; IEA
- AT5G27980: located in, HDA PMID:25005920
- AT5G28050: located in, IDA PMID:24130159; HDA PMID:25293756
- AT5G28160: located in, HDA PMID:25293756
- AT5G32470: is active in, IBA | located in, IDA PMID:27677881
- AT5G36160: is active in, IBA | located in, HDA PMID:25293756; IDA PMID:27726859
- AT5G36260: located in, IDA PMID:27872247; IEA
- AT5G37170: located in, TAS PMID:9484457
- AT5G38830: located in, HDA PMID:25293756; IEA
- AT5G39570: located in, HDA PMID:25293756
- AT5G39730: located in, HDA PMID:25293756
- AT5G39890: located in, IDA PMID:24599061; IEA
- AT5G40450: located in, HDA PMID:25293756; IDA PMID:25915922
- AT5G40680: located in, IDA PMID:21119043
- AT5G41540: located in, HDA PMID:25293756
- AT5G41670: is active in, IBA | located in, IDA PMID:26941195; IEA
- AT5G41970 (Metal-dependent protein hydrolase): located in, HDA PMID:25293756
- AT5G42190: located in, HDA PMID:25293756
- AT5G42740: is active in, IDA PMID:36271861; IBA | located in, HDA PMID:25293756; IEA
- AT5G42770: located in, HDA PMID:25293756
- AT5G42850: is active in, IBA | located in, HDA PMID:25293756
- AT5G42950: located in, IDA PMID:28362261; IEA
- AT5G43830: located in, HDA PMID:25293756
- AT5G44720: located in, HDA PMID:25293756
- AT5G45775: located in, HDA PMID:28887381
- AT5G46020: is active in, IBA | located in, HDA PMID:25293756
- AT5G46070: located in, IDA PMID:34040255
- AT5G46510: located in, HDA PMID:25293756
- AT5G46520: located in, IDA PMID:23275581
- AT5G47250: located in, HDA PMID:25293756
- AT5G47950 (HXXXD-type acyl-transferase family protein): is active in, IBA | located in, IDA PMID:29462426
- AT5G47970: located in, HDA PMID:25293756
- AT5G48480: located in, HDA PMID:25293756
- AT5G48575: located in, HDA PMID:25293756
- AT5G50000: located in, IDA (part of PO:0000293) PMID:29101334; IEA
- AT5G51830: is active in, IBA | located in, IDA PMID:28441933
- AT5G51970: is active in, IBA | located in, IDA PMID:23498864; HDA PMID:25293756; IEA
- AT5G52190: located in, HDA PMID:25293756
- AT5G53140 (Protein phosphatase 2C family protein): located in, HDA PMID:25293756
- AT5G53260: located in, HDA PMID:25005920
- AT5G53270: located in, HDA PMID:25005920
- AT5G53810: located in, TAS PMID:9484457
- AT5G53850: located in, HDA PMID:25293756
- AT5G54990: located in, HDA PMID:25293756
- AT5G57330: located in, HDA PMID:25293756
- AT5G57860: located in, HDA PMID:25293756
- AT5G57950: is active in, IBA | located in, HDA PMID:25293756
- AT5G58005: located in, HDA PMID:25293756
- AT5G58490: located in, HDA PMID:25293756
- AT5G58787: located in, IDA PMID:25913143
- AT5G58950: located in, IDA PMID:34282011
- AT5G59690 (Histone superfamily protein): located in, HDA PMID:28887381
- AT5G59970: located in, HDA PMID:28887381
- AT5G60160: located in, HDA PMID:25293756
- AT5G62030: located in, IDA PMID:35817801
- AT5G62300 (Ribosomal protein S10p/S20e family protein): located in, HDA PMID:28887381
- AT5G63190: located in, IDA PMID:29084871; IEA
- AT5G63220: is active in, IBA | located in, IDA PMID:28096354; IEA
- AT5G64130: located in, HDA PMID:25293756
- AT5G64250: located in, HDA PMID:25293756
- AT5G64460 (Phosphoglycerate mutase family protein): located in, HDA PMID:25293756
- AT5G65040 (senescence-associated family protein (DUF581)): is active in, IBA | located in, IDA PMID:24600465
- AT5G65360: located in, HDA PMID:28887381
- AT5G65950: located in, IDA PMID:31175171
- AT5G66420: located in, HDA PMID:25293756
- AT5G66900: located in, IDA PMID:30585636; IEA
- AT5G66910: located in, IDA PMID:30585636; IEA
- AT5G67150: located in, HDA PMID:25293756
- ATARCA: is active in, IBA | located in, IDA PMID:21098678
- ATARD2: located in, HDA PMID:25293756; HDA PMID:28887381
- AtATG18a: located in, IDA PMID:21395886
- ATB' GAMMA: located in, IDA PMID:31659127; IEA
- ATB2: located in, HDA PMID:25293756
- ATCAD4: located in, HDA PMID:25293756; HDA PMID:28887381
- AtCDC48B: is active in, IBA | located in, IDA PMID:23027663; HDA PMID:28887381
- ATCS: located in, HDA PMID:28887381
- ATECP31: located in, HDA PMID:25005920
- ATERDJ2B: located in, HDA PMID:28887381
- ATERDJ3B: located in, HDA PMID:28887381
- ATG2: located in, HDA PMID:28887381; IDA PMID:30576513
- ATHM2: located in, IDA PMID:24008768; HDA PMID:28887381
- ATKRS-1 (lysyl-tRNA synthetase 1): located in, HDA PMID:28887381; IEA
- ATL5: located in, HDA PMID:28887381
- AtLEA4-1: located in, HDA PMID:25005920
- ATMAP4K ALPHA1: located in, IDA PMID:41417897
- ATMDAR2: located in, IDA PMID:16146528; HDA PMID:25293756
- ATMIN7: located in, HDA PMID:28887381; IEA
- ATMRK1: located in, IDA PMID:39449177; IEA
- ATMS1: is active in, IBA | located in, IDA PMID:15024005; HDA PMID:25293756; IEA
- ATN (cyclin family): located in, HDA PMID:25293756
- ATOZI1: located in, HDA PMID:28887381
- atpA: located in, HDA PMID:25293756
- ATPC1: located in, HDA PMID:28887381
- ATPD: located in, HDA PMID:28887381
- ATPQ: located in, HDA PMID:28887381
- ATR1: is active in, IBA | located in, HDA PMID:28887381
- ATRBP45C: is active in, IBA | located in, HDA PMID:28887381
- ATRZ-1A: located in, HDA PMID:28887381
- ATSERAT3;1 (Trimeric LpxA-like enzymes superfamily protein): is active in, IBA | located in, IDA PMID:15579666; IEA
- ATSPS4F: located in, HDA PMID:28887381
- ATSTE24: located in, HDA PMID:28887381
- ATTRX4: is active in, IBA | located in, HDA PMID:25293756; TAS PMID:7777559
- AXS1: located in, HDA PMID:25293756
- AXS2: located in, HDA PMID:25293756
- AZG1 (AZA-guanine resistant1): located in, HDA PMID:28887381
- BAG1: located in, IDA PMID:27343446
- BAG4: located in, HDA PMID:28887381
- BBC1: located in, HDA PMID:28887381
- BCA3: located in, IDA PMID:17407539; HDA PMID:25293756; IEA
- BCA4: located in, HDA PMID:25293756
- BCAT4: is active in, IBA | located in, IDA PMID:17056707
- BEL1: located in, IDA PMID:8521490
- BES1: located in, IDA PMID:17681130
- BETA-UP (beta-ureidopropionase): located in, IDA PMID:19413687
- BGAL1: located in, HDA PMID:28887381
- BGAL12: located in, HDA PMID:28887381
- BGAL2: located in, HDA PMID:28887381
- BGL2: located in, HDA PMID:28887381
- BGLU19: located in, HDA PMID:28887381
- BGLU42: located in, HDA PMID:25293756
- BIA1: is active in, IBA | located in, IDA PMID:22544867; IDA PMID:22956280
- BIG: located in, HDA PMID:28887381
- BIGYIN: located in, HDA PMID:28887381
- BIOF: located in, IDA PMID:16299174; IEA
- BKI1: located in, IDA PMID:16857903; IDA PMID:21289069; IDA PMID:26296798
- BPM3 (BTB/POZ/MATH-domains containing protein): is active in, IBA | located in, IDA PMID:19843165
- BPM4: is active in, IBA | located in, IDA PMID:19843165
- BPM5: is active in, IBA | located in, IDA PMID:19843165
- BPM6: is active in, IBA | located in, IDA PMID:19843165
- BS14A: located in, HDA PMID:28887381
- BSK3 (BR-signaling kinase 3): located in, HDA PMID:28887381
- BSK9: located in, HDA PMID:28887381
- BSL1: located in, HDA PMID:28887381
- BTR1L: located in, HDA PMID:25293756
- bZIP52: located in, IDA PMID:25093810
- BZR1: located in, IDA PMID:17873094
- c-NAD-MDH1: located in, HDA PMID:25293756
- c-NAD-MDH2: located in, HDA PMID:25293756
- C2: located in, IDA PMID:23550829; IEA
- CA1: located in, HDA PMID:25293756; HDA PMID:28887381
- CA2 (carbonic anhydrase 2): located in, IDA PMID:17407539; HDA PMID:25293756; IEA

Identifier: GO:0005829
Parent terms: is a cellular anatomical structure; part of cytoplasm
Child terms with annotated genes: phosphopyruvate hydratase complex (3); chaperonin-containing T-complex (9); ribonucleoside-diphosphate reductase complex (2); cytosolic ribosome (328); cytosolic proteasome complex (1); ER membrane insertion complex (3); Las1 complex (1); molybdopterin adenylyltransferase complex (1); sulfurtransferase complex (5)
